Organism: Homo sapiens
Source: Rat Genome Database disease ontology annotations
Evidence codes: EXP inferred from experiment; IAGP association of genotype and phenotype

Genes annotated directly (1):
- CTSC (cathepsin C): EXP from CTD PMID:10662807; IAGP from ClinVar; IAGP from OMIM; 20 more

Disease: Keratosis Palmoplantaris with Periodontopathia and Onychogryposis
Identifier: DOID:9001957
Synonyms: Cochin Jewish disorder; Haim-Munk syndrome; HMS
Parent terms: is a Papillon-Lefevre disease; is a Acro-Osteolysis
